Inh L2-5 VIP BSPRY, allen brain
Homo sapiens, Human Reference Atlas ASCT+B tables

Located in: Primary motor cortex
Organ: allen brain
References: Bakken, Trygve E et al. 2021. “Comparative Cellular Analysis of Motor Cortex in Human, Marmoset and Mouse.” Nature 598 (7879): 111–19. https://doi.org/10.1038/s41586-021-03465-8.; https://doi.org/10.1038/s41586-021-03465-8

Gene markers (3):
- LOC101927078
- PDE3A (phosphodiesterase 3A)
- ST18 (ST18 C2H2C-type zinc finger transcription factor)
